Organism: Mus musculus
Source: RegNetwork

Targets (566):
Glis3, Yif1a, Arhgef26, Chn2, Tcf12, Rere, Nhsl2, Lamp1, Rnase6, Nin, Ktn1, Rab1, Kcnc4, Rhobtb1, Kcnj14, Nrxn2, Slf2, Sh3kbp1, Atxn7l3, Ncam1, Fry, Chtf8, Med13l, Samd5, Ipo8,
Smoc1, Wnk1, Esr1, Cacnb1, Lrrc59, Zfp629, Mapre2, Ak4, Rbm41, Gnaq, Lcorl, Khdrbs3, Elavl3, Fjx1, Clip4, Farp1, Sigmar1, Gpm6a, Hapstr1, Crat, Nfia, Xrcc4, Rspo3, Septin11, Eps8,
Hcfc1r1, Ahsa2, Pxmp2, Ssr3, Has2, Runx2, Igf2bp3, Zcchc24, Pm20d1, Hic2, Sin3a, Cyp4f14, Ttpal, Msantd4, Srrm4, Sgip1, Cox5a, Tgfbrap1, Lmod2, Eri3, Etv6, Dnajc13, Tmem64, Mmgt1, Ube2r2,
Tanc2, Lrrc57, Tmc2, Hook3, Ca1, Acsl4, Avpi1, Tgfbr2, Sat2, Zfp335, Baz2a, Slc38a5, Edem1, Creb1, Ythdf3, Angptl2, Sprr2d, Creb3l4, Rnf125, Rab31, Vezt, Mll2, Cdc25b, Cdc73, Atf2,
Slc16a6, Khdrbs1, Tcf4, Abca1, Brd4, Kcnc1, Arap2, Ski, Poli, Zfp36l1, Birc6, Kifc2, Arl8b, Foxc1, Caprin1, Ivl, Mbd5, Ogt, BC037034, Zfp654, Mecom, Prrg3, Hapln1, Klhl29, Klf3,
Itpr1, Ash1l, Gpc3, Dusp19, Jph3, Kif1b, Gpr101, Chrna2, Rbfox2, Gdnf, Mapk1, Gjb1, Klc4, Fbxl19, Pan3, Gxylt2, Tigd3, Arhgap11a, Cpne8, Ppp1cc, Nbr1, Fhip1b, Larp4b, Fras1, Taok1,
Dvl3, Klhl42, Sorcs3, Amotl1, Pum2, Il1a, Rnf185, Nrarp, Arid3b, Cdc50a, Efemp2, Triap1, Retreg3, Celsr3, Zfp784, Dennd5a, Ebf2, Ubn2, Ankrd13a, Ap3m1, 2010003K11Rik, Sowahb, Ctdnep1, Rbsn, Ccpg1,
Med1, Lair1, Luzp1, Tox3, Rps6ka5, Rab30, Six1, Satb2, Rnf144a, Rhebl1, Stx8, Chp1, Cenpn, Mtcp1, Ier5, Eva1c, Sec61a2, Pcgf2, Ybx2, Senp3, Prrx1, Prdm2, Zfp462, Chd5, Snhg11,
Zfp521, Adcy6, Ptprd, Zfp91, Cpd, Cntnap1, Clta, Ypel2, Zmynd19, C330018D20Rik, Dhh, Aimp2, Evi2a, Syncrip, Efna5, Pcyt1b, Slc23a2, Kcnk2, Nova1, Ncoa7, Myo1c, Prdm6, Wbp2nl, Ppp3r1, Abraxas2,
Akap1, Tomm70a, Fut8, Brpf3, Ssbp3, Ssrp1, Zfp641, Nr3c1, Mbnl1, Bcl2, Cyp4f15, Zfhx4, Slc25a35, Pcyox1l, Adgrg6, Rbm38, Abcb10, Ctnnbip1, Ttyh1, Scml2, Pkd2l1, Dcun1d3, Ctif, Zcchc14, Sf3b1,
Ntrk2, Trip12, Cacna2d4, Pik3cb, Gm5084, Kcnc3, Mafg, Rreb1, Kmt5a, Dlg5, Nrbf2, Grhl1, Hic1, Cmas, Sash1, Mgat3, Zfp943, Ap1s3, Hmga2, Cdh2, Prpf38b, Peak1, Zbtb34, Nuak1, Slc4a4,
Fam107b, Creb5, Bcl11a, Slc37a3, Socs7, Rab11fip1, Atf6, Tpm3, Ppp2r5e, Maz, Taf5, Zc3h7a, Zfp423, Mef2a, Bcl11b, Fbn2, Rhot1, Elovl6, Dda1, Onecut2, Mllt3, Ndst2, Klhl13, Gramd2b, Kcnj10,
Ell2, Crtac1, Lmbr1l, Zeb1, Plch1, Atp8b1, Chl1, Ntm, Reep1, Tnrc6b, Bcl9, Lsm5, Mecp2, Igf2r, Smim33, Clmp, Dlx4, Lsamp, Ppp1r8, Usp24, Otx2, Srpk2, Dtx1, Hycc1, Ggt7,
Nfat5, Aurkb, Aamp, Inpp4a, Dcp1a, Tet2, Nsd3, Dnajc14, Gapvd1, Rap2c, Fam117b, Mag, Plcb1, Abcb6, Eef1e1, Gpr6, Metap1, Dcc, Sirt1, Pip4k2b, Hdac9, Ltn1, Grin2b, Cntnap2, Atp2b1,
Brd8dc, Rgs8, Lrig2, Grm1, Stxbp5, Pdcd10, Marchf9, Pcgf3, Wdr45, Arhgap29, Zfp362, Frmd4a, Plekhf1, Tmc5, Slc49a4, Arx, Pakap, Ephb6, Il6ra, Siglec1, Atxn1l, Adtrp, Cdk13, Sobp, Alpl,
Sfrp4, Lingo4, Macf1, Mon2, Ezr, Serp1, Acsf2, Ryr2, Fnip1, Mtmr4, Ap1s1, Gucd1, Tmod3, Rab10, Shc1, P2rx7, Ddo, Wac, Esrrg, Sec24d, Neurog1, Muc20, Slc25a46, Znrf3, Jarid2,
Sos1, Spop, Ywhag, Zfp367, Dcaf5, Ccer1, Ccdc120, Slc50a1, Armcx1, Zfp282, Arcn1, Rc3h1, Npas3, Atp6v1e2, Acadl, Ptprg, Ndrg3, Zeb2os, Coro1c, Myo10, Stat6, Ggt1, Kdm2a, Zfhx3, Nbea,
Ptprj, Get4, Mfsd11, Rhobtb3, Tenm4, Il23a, Nfatc3, Tppp, Celf3, St7, Mta2, Mmab, Aup1, Lats1, Mvb12b, Lpar1, Hs2st1, Epn1, Arrb1, Ankfy1, Hoxa3, Rnf122, Nr3c2, Sprr2h, Abl2,
Elf2, Pid1, Ret, Appl1, Rnf170, Pabir2, Meis1, Arl5a, Fubp3, Stk35, Dpp10, Angpt1, Elavl2, Ahnak, Dctn2, Fuz, Phc3, Myoz1, Ap2a2, Rab22a, Camk1, Pak1, Tnik, Ppm1k, Trpc5,
Dtx4, Scn8a, Mapk4, Galnt18, Csmd1, Clmn, Aph1a, Ikzf5, Hnrnpa2b1, Gdf5, Fam168b, Camk1d, Mmp9, Frs2, Col5a1, Nptx1, Cd19, Rasip1, Vash2, Ccnt2, Jakmip1, Dctn3, Tmub1, Rab14, Rybp,
Epha7, Vax2, Trp53inp1, Spata22, Szrd1, Lin7a, Pigs, Tfap2a, Zdhhc14, Evc2, Plk2, Kctd1, Hoxb7, Cav1, Cnot9, Insc, Vsig8, Dyrk1a, Gabrb3, Dbc1, Akip1, Mad2l1, Uba6, Csf2, Slc17a7,
Ehbp1, Kcne3, Msi2, Slc35e4, Sox11, Hoxc8, Hyal4, Znrf1, Rtkn2, Dnm2, Rictor, Rnd1, Itgae, Mlxip, Dlg1, Hexim1, Slc43a1, Pgpep1l, Slc25a11, Reep2, Serinc3, Kxd1, Sec14l3, Tcf7l1, Cflar,
Spryd4, Gga2, Lrp2, Septin3, Efnb3, Dag1, Cap2, Ptpro, Slc35f5, Rragc, Lrrc8d, Cdx2, Acin1, Slc2a8, Spmip4, Ptpn14

Regulator: mmu-miR-204-5p
